Human papillomavirus 100 E1 protein (gene: E1)
Homo sapiens, Enrichr library Virus-Host PPI P-HIPSTer 2020

Set type: human proteins that interact, or are predicted to interact, with a virus or viral protein
Resource: http://phipster.org/

Genes (28):
- ATM (ATM serine/threonine kinase)
- BRCA1 (BRCA1 DNA repair associated)
- ELAVL1 (ELAV like RNA binding protein 1)
- GRB2 (growth factor receptor bound protein 2)
- MDM2 (MDM2 proto-oncogene)
- NPM1 (nucleophosmin 1)
- RAD23B (RAD23 nucleotide excision repair protein B)
- SFN (stratifin)
- SIRT1 (sirtuin 1)
- SQSTM1 (sequestosome 1)
- SRC (SRC proto-oncogene, non-receptor tyrosine kinase)
- STAT1 (signal transducer and activator of transcription 1)
- STAT3 (signal transducer and activator of transcription 3)
- SUMO1 (small ubiquitin like modifier 1)
- TAP2 (transporter 2, ATP binding cassette subfamily B member)
- TERF1 (telomeric repeat binding factor 1)
- TERF2 (telomeric repeat binding factor 2)
- TK1 (thymidine kinase 1)
- TRIM28 (tripartite motif containing 28)
- UBC (ubiquitin C)
- VCAM1 (vascular cell adhesion molecule 1)
- VCP (valosin containing protein)
- YWHAB (tyrosine 3-monooxygenase/tryptophan 5-monooxygenase activation protein beta)
- YWHAE (tyrosine 3-monooxygenase/tryptophan 5-monooxygenase activation protein epsilon)
- YWHAG (tyrosine 3-monooxygenase/tryptophan 5-monooxygenase activation protein gamma)
- YWHAH (tyrosine 3-monooxygenase/tryptophan 5-monooxygenase activation protein eta)
- YWHAQ (tyrosine 3-monooxygenase/tryptophan 5-monooxygenase activation protein theta)
- YWHAZ (tyrosine 3-monooxygenase/tryptophan 5-monooxygenase activation protein zeta)
